Gene set: RNA polyadenylation (GO:0043631)
Species: Drosophila melanogaster
Database: FlyEnrichr library GO Biological Process GeneRIF Predicted zscore
Set type: genes predicted for the term from their co-expression with genes already linked to it

Genes (111):
- 2mit (2mit)
- Acam (Androcam)
- Ace (Acetylcholine esterase)
- Alk (Anaplastic lymphoma kinase)
- ATP7 (ATP7)
- bb8 (big bubble 8)
- bchs (blue cheese)
- betaTub85D (beta-Tubulin at 85D)
- Bsg (Basigin)
- bun (bunched)
- capu (cappuccino)
- CASK (CASK)
- Cdlc2 (Cytoplasmic dynein light chain 2)
- CG10298 (uncharacterized protein)
- CG14740 (uncharacterized protein)
- CG33791 (uncharacterized protein)
- chb (chromosome bows)
- CHES-1-like (Checkpoint suppressor 1-like)
- chinmo (Chronologically inappropriate morphogenesis)
- CLIP-190 (Cytoplasmic linker protein 190)
- Clk (Clock)
- cmb (combover)
- cnn (centrosomin)
- Cp110 (Centriolar coiled coil protein 110kDa)
- cpo (couch potato)
- CSN1a (COP9 signalosome subunit 1a)
- csw (corkscrew)
- Cul3 (Cullin 3)
- CYLD (Cylindromatosis)
- Dap160 (Dynamin associated protein 160)
- didum (dilute class unconventional myosin)
- dnc (dunce)
- Duba (Deubiquitinating enzyme A)
- eIF4EHP (eukaryotic translation initiation factor 4E homologous protein)
- Eip93F (Ecdysone-induced protein 93F)
- Erk7 (Extracellularly regulated kinase 7)
- exu (exuperantia)
- fab1 (fab1 kinase)
- fred (friend of echinoid)
- futsch (futsch)
- Galphao (G protein alpha subunit o)
- garz (gartenzwerg)
- gish (gilgamesh)
- hmw (hemingway)
- Hs3st-A (Heparan sulfate 3-O sulfotransferase-A)
- Hsp60C (Heat shock protein 60C)
- jeb (jelly belly)
- kat-60L1 (katanin p60-like 1)
- Klp59C (Kinesin-like protein at 59C)
- Klp59D (Kinesin-like protein at 59D)
- knon (knotted onions)
- Lasp (lasp)
- lilli (lilliputian)
- Lkb1 (Lkb1 kinase)
- lobo (lost boys)
- lqf (liquid facets)
- mbl (muscleblind)
- MCPH1 (Microcephalin)
- mei-P26 (meiotic P26)
- mfrn (mitoferrin)
- mib2 (mind bomb 2)
- mil (milkah)
- Miro (Mitochondrial Rho)
- mlt (mulet)
- Msp300 (Muscle-specific protein 300 kDa)
- Mst77F (Male-specific transcript 77F)
- mtsh (mitoshell)
- Nf1 (Neurofibromin 1)
- Nlg3 (Neuroligin 3)
- Octalpha2R (alpha2-adrenergic-like octopamine receptor)
- pan (pangolin)
- Pde6 (Phosphodiesterase 6)
- Pdp1 (PAR-domain protein 1)
- Pen (Pendulin)
- pHCl-1 (pH-sensitive chloride channel 1)
- Pka-C1 (Protein kinase, cAMP-dependent, catalytic subunit 1)
- Pkd2 (Polycystic kidney disease 2)
- Prosalpha6T (Proteasome alpha6 subunit, Testis-specific)
- ProtB (Protamine B)
- Rbfox1 (RNA-binding Fox protein 1)
- Rbp (RIM-binding protein)
- rdgB (retinal degeneration B)
- rg (rugose)
- Rhau (RHAU helicase)
- RhoGEF3 (Rho guanine nucleotide exchange factor 3)
- Root (Rootletin)
- rut (rutabaga)
- sgg (shaggy)
- Sh (Shaker)
- shep (alan shepard)
- shot (short stop)
- sls (sallimus)
- spir (spire)
- Srpk79D (Serine-arginine protein kinase at 79D)
- Strip (Striatin interacting protein)
- sws (swiss cheese)
- Syn (Synapsin)
- Synj (Synaptojanin)
- Syt1 (Synaptotagmin 1)
- Syx1A (Syntaxin 1A)
- tio (tiptop)
- Tob (Transducer of ERBB2)
- toc (toucan)
- twin (twin)
- Ubi-p63E (Ubiquitin-63E)
- Ucp4C (Uncoupling protein 4C)
- Usp47 (Ubiquitin specific protease 47)
- Vrp1 (Verprolin 1)
- wash (washout)
- YME1L (YME1 like ATPase)
- yuri (yuri gagarin)
